# GO0003014 renal system process

Organism: Homo sapiens
Source: miEAA, miRWalk GO mature

microRNAs (48):
- hsa-let-7a-5p
- hsa-miR-1-3p
- hsa-miR-103a-3p
- hsa-miR-106a-5p
- hsa-miR-125b-5p
- hsa-miR-136-5p
- hsa-miR-142-3p
- hsa-miR-143-3p
- hsa-miR-146a-5p
- hsa-miR-148a-3p
- hsa-miR-153-3p
- hsa-miR-15a-5p
- hsa-miR-15b-5p
- hsa-miR-16-5p
- hsa-miR-17-5p
- hsa-miR-181a-5p
- hsa-miR-181b-5p
- hsa-miR-181c-5p
- hsa-miR-181d-5p
- hsa-miR-182-5p
- hsa-miR-192-5p
- hsa-miR-195-5p
- hsa-miR-196b-5p
- hsa-miR-200b-3p
- hsa-miR-200c-3p
- hsa-miR-204-5p
- hsa-miR-20a-5p
- hsa-miR-21-5p
- hsa-miR-215-5p
- hsa-miR-24-2-5p
- hsa-miR-296-5p
- hsa-miR-29a-3p
- hsa-miR-29b-3p
- hsa-miR-29c-3p
- hsa-miR-34a-5p
- hsa-miR-34b-3p
- hsa-miR-34b-5p
- hsa-miR-34c-5p
- hsa-miR-365a-3p
- hsa-miR-375-3p
- hsa-miR-429
- hsa-miR-449a
- hsa-miR-451a
- hsa-miR-504-5p
- hsa-miR-630
- hsa-miR-7-5p
- hsa-miR-96-5p
- hsa-miR-98-5p
